Organism: Homo sapiens
Source: Harmonizome dataset PFOCR Pathway Figure Associations 2023
Set type: pathway

Genes (11):
FGFR1, PAXIP1, FGFR3, CTNNB1, TNC, IL13, WNT3A, CDKN2A, JAG1, BMI1, APC

Gene list: PMC3078450__F5
Network annotation of genes differentially expressed according to the CD133 status in HT-29 using ingenuity pathway analyses (Pathway Figure Optical Character Recognition, )
Study: PMC3078450
Link: https://pfocr.wikipathways.org/figures/PMC3078450__F5.html
